BL6997 (ZKSCAN1)
Homo sapiens, Harmonizome dataset NURSA Protein Complexes

Set type: protein complex
Association: protein-protein complex associations by identification of protein in complex recovered using IP-MS
Measurement: protein complex by immuno-precipitation followed by mass spectrometry

Genes (110):
ACTG1, ACTG2, ALYREF, ARFGAP2, ARHGEF18, CCT2, CCT4, CCT8, CSTA, DCD, DDX17, DDX21, DDX39A, DDX3Y, DDX5, DNAH8, DSG1, DSP, EEF1A1, EEF1A2, EIF4A2, EIF4E2, FHL3, FLG2, FLNA,
GATAD2B, H2AC7, HCFC1, HDAC1, HNRNPF, HNRNPH1, HNRNPK, HNRNPM, HSD17B4, HSP90AA1, HSP90AB1, HSPA1B, HSPA1L, HSPA2, HSPA5, HSPA6, HSPA8, HSPB1, LCN1, LMNA, LYZ, MAD1L1, MAGEE1, MATR3, MDC1,
MKI67, MOCOS, NAT10, NDRG1, NPM1, NUMA1, NUP153, OOSP1, PARP1, PCBP1, PCBP2, PCBP3, PCMTD1, PIK3CA, POLDIP3, PRDX6, PTBP1, QKI, RAB11A, RACGAP1, RAD51, RAD51AP1, RAVER1, RBM14, RFC3,
RPL13, RPL14, RPL19, RPL7, RPL7A, RPLP0, RPS4X, RPS4Y1, RPS8, RUVBL2, SF3A1, SMARCB1, SMARCC1, SNRPA1, SRRM2, TARDBP, THOC1, THOC2, THOC3, THOC6, TOP2A, TOP2B, TPR, TRIP13, TUBA1C,
TUBA3E, TUBB, TUBB2A, TUBB4B, TUBB6, TUBB7P, U2AF1, UBQLN4, VIM, ZYX
